# TBPL2 (TATA-box binding protein like 2)

Organism: Homo sapiens
Source: ChEA3 tissue library, circulatory
Content: genes co-expressed with the factor in samples of this tissue

Co-expressed genes (300):
EIF4BP7 CTD-2545G14.7 UBE2SP2 TLE1P1 CTD-2576F9.1 INO80B-WBP1 AC018738.2 RP11-452G18.2 SNX19P3 SUMO1P3 SNX5P1 MDK RP11-64K7.1 RP11-468E2.1 FTH1P7 MANSC1 ZBED3 SELENON GPS2P1 VWFP1 RP11-9L18.2 ADAMTS7P1 SERPINH1P1 SNX19P2 RP11-183G22.1
EIF3FP3 LGMNP1 MARCKSL1 HERC2P2 RPSAP53 PARP1P1 RHOJ RPL3P2 RP11-745A24.2 NXN CNN2P4 ACE VWF UQCRFS1P1 NPR1 PRELID1P1 NFE2L3P1 RAMP2 PDE4DIPP4 RPSAP39 RPL3 UBE2SP1 RPL10 APP AGAP14P
RP11-805F19.4 RPL5P29 NOP53 RP11-553N16.1 ELK3 RP11-234B24.6 AMDHD1 EIF4A2P3 WDR45BP1 TAF1C C1QTNF5 PHC1 RP11-680G24.4 SLC30A3 TCN2 TSPAN18 F2R WDR6 MTCO1P22 ZNF711 PBX2 GNAS ADAMTS7P3 RP11-344P13.3 FAM78A
RP11-439L8.2 EEF1A1P9 CAVIN2 GATA3 AC139143.2 COL9A2 CTC-232H10.1 LINC00265-2P POTEF DMTN GPR146 EEF1A1P2 GAPDHP21 STK24P1 HLA-K LDLRAD3 EBF4 TPP1 ANKHD1-EIF4EBP3 RP11-79P5.10 PIK3C2B EPAS1 KCTD12 ACTG1P11 ACTG1P2
EIF4A1P2 GATA2 NYNRIN RPL14 SCARA3 TNFSF10 ENTPD8 EMCN USP51 SLC35E2B RP11-286H14.4 SEMA6C RPL5P9 CTD-2021A8.2 DCAF7 CTC-260F20.3 EEF1A1P13 HOXA9 EFCC1 RPL28 HOXA7 ADCY4 RPL7P33 NR2F2 TRAF7
BCAM RP4-595K12.1 RNF44 ATN1 EEF1A1P6 EML3 PRCP SNRPGP2 FOXRED2 RP11-219G10.1 RPS3AP4 RP11-815J4.7 MTCYBP18 SLC25A6 WWTR1 CLEC14A NAA40 RP11-397G5.2 RPSAP55 FCGRT RPL13P12 HSPB1 ERG RPS3 RPSAP45
RP11-159J3.1 RPL5P8 WASH2P CTBP2 RFK CCDC121 TPT1 AC060834.2 HNRNPA1P12 PROCR GDPD5 RP11-1O7.1 UBE2R2 MTND4P12 RNASE1 RP11-60C6.5 RPS4Y2 RP11-651P23.4 RP11-553P9.1 ZNF890P AC005251.3 RP11-831H9.11 RAC1P2 FLI1 ZNF467
SH2D7 TGM2 IFITM9P RCN1P2 AR RPS2P46 RP11-757H14.2 CTDSP2 RPS15AP5 SEPHS1P4 BMP4 RP11-435I10.4 PLCG1 NID1 HOXA10 TPD52 AP000350.10 RP11-12M9.3 MAP3K11 RPSAP18 C1orf226 POLRMTP1 ST13 EIF3F EIF3L
EEF1A1P22 PON2 ZMYM3 FBXL7 EEF1A1P19 EEF1A1P8 MKNK2 ADAMTS18 EIF4A1P10 NAXE CTAGE11P RP11-371A22.1 HIP1 RP11-79L9.2 GDF3 SPNS2 C17orf58 MTMR9LP EEF1A1P24 RP11-364L4.1 BGN RPS4XP22 RP11-1378G18.1 HOMER3 C1QTNF6
NFATC1 ZNF402P REC8 RPL23AP97 SF3A2 MTND2P28 SNCA ASS1P11 PRPSAP1 RP11-174O3.1 NUP62 ARAP3 RP11-345J13.1 RP4-641G12.4 CH17-12M21.1 RP11-646D13.1 HAPLN3 TMCC3 EEF1A1P11 ZNF362 ARL2BP RP11-299L17.1 NT5C3AP1 WASF2 PPT2
SOX18 RP11-7D5.2 RP11-159H3.1 FLT4 RPS4X PCDHGB7 RPS6KA2 ULK1 TTYH3 RP11-169K16.8 PLAGL2 EIF4A1P4 MBD6 C20orf96 TIE1 DTX3 LRCOL1 ADGRA2 TMEM88 CYYR1 CADM4 DHX9P1 AC092106.1 RPS2P48 EEF1A1P7
GTF2I NHSL2 PTPRA AP2B1 DLL1 ARHGAP17 EEF1A1P1 TPMTP1 MED24 HNRNPUL1 BFSP1 RP11-432N13.2 CPLX1 BAG6 EEF1A1P12 LDB2 ZCCHC3 HOXA2 RPL7P11 RPL15 PALMD PRICKLE1 RPSAP25 HS6ST1P1 RNF10
